Cell type: Cancer cell, Blood, Acute Myeloid Leukemia
Species: Homo sapiens
Database: CellMarker 2.0
Cell Ontology: CL:0001064
Papers: Coexpression profile of leukemic stem cell markers for combinatorial targeted therapy in AML. Leukemia 2019 (PMID 29946192)
Tissue: Blood
Condition: Acute Myeloid Leukemia

Marker genes (3):
- IL3RA (interleukin 3 receptor subunit alpha): reported as CD123; experiment (PMID 29946192)
- CD33 (CD33 molecule): experiment (PMID 29946192)
- COLEC10 (collectin subfamily member 10): reported as CLL1; experiment (PMID 29946192)
